Compounds and their targets, Probes & Drugs
Organism: Homo sapiens

UCM-05194: LPAR1 (agonist; biochemical pActivity 7.16; cellular pActivity 7.16)
AM095: LPAR1 (antagonist; biochemical pActivity 6.05; cellular pActivity 7.6)
syn-BrP-LPA: LPAR1 (antagonist; biochemical pActivity 6.38); ENPP2 (biochemical pActivity 6.78)
VPC32179: LPAR1 (antagonist; biochemical pActivity 7.36; cellular pActivity 7.36); LPAR3 (antagonist; biochemical pActivity 6.76; cellular pActivity 6.76)
ONO-9780307: LPAR1 (antagonist; biochemical pActivity 7.57)
ONO-9910539: LPAR1 (antagonist; biochemical pActivity 7.66)
VPC32183: LPAR1 (antagonist; biochemical pActivity 7.75); LPAR3 (antagonist; biochemical pActivity 6.76)
ONO-3080573: LPAR1 (antagonist; biochemical pActivity 7.96)
PD119449: LPAR1 (biochemical pActivity 6.51; cellular pActivity 6.21); LPAR3 (biochemical pActivity 5.96; cellular pActivity 5.52)
BIO-32546: LPAR1 (biochemical pActivity 7.28); ENPP2 (biochemical pActivity 9.0)
TAK-615: LPAR1 (biochemical pActivity 7.34; cellular pActivity 7.57); LPAR5 (biochemical pActivity 7.8; cellular pActivity 7.8)
PD243003: LPAR1 (cellular pActivity 4.75); ENPP2 (biochemical pActivity 7.4; cellular pActivity 7.4)
PD177874: LPAR1 (cellular pActivity 5.85); LPAR3 (cellular pActivity 6.03)
PD187927: LPAR1 (cellular pActivity 6.0); LPAR2 (cellular pActivity 5.39); LPAR3 (cellular pActivity 7.2)
octyl thiophosphatidic acid: LPAR1 (cellular pActivity 6.67); LPAR3 (cellular pActivity 6.96)
ONO-0300302: LPAR1 (cellular pActivity 9.72)
FIPAXALPARANT: LPAR1 (modulator, antagonist; biochemical pActivity 7.0); LPAR3 (modulator)
T13: LPAR1 (partial agonist; biochemical pActivity 6.3); LPAR3 (agonist; biochemical pActivity 9.3)
oleoyl-thiophosphate: LPAR1 (partial agonist; biochemical pActivity 6.71); LPAR2 (partial agonist; biochemical pActivity 6.61); LPAR3 (partial agonist; biochemical pActivity 6.26)
Radioprotectin-1: LPAR2 (agonist; biochemical pActivity 11.3)
GRI977143: LPAR2 (agonist; biochemical pActivity 4.48)
decyl dihydrogen phosphate: LPAR2 (agonist; biochemical pActivity 5.4; cellular pActivity 5.75); LPAR3 (cellular pActivity 6.67)
CPX: LPAR2 (agonist; biochemical pActivity 7.0); LPAR3 (agonist; biochemical pActivity 7.2); LPAR1 (agonist; biochemical pActivity 7.4)
UCM-14216: LPAR2 (antagonist; biochemical pActivity 7.3; cellular pActivity 5.72)
PMID18178086C15: LPAR2 (antagonist; biochemical pActivity 7.77)
AMG-35: LPAR2 (antagonist; biochemical pActivity 7.77)
ONO-7300243: LPAR2 (biochemical pActivity 5.07); LPAR1 (antagonist; biochemical pActivity 6.8; cellular pActivity 6.8)
NAEPA: LPAR2 (biochemical pActivity 7.52); LPAR1 (biochemical pActivity 6.71; cellular pActivity 6.71); ENPP2 (cellular pActivity 7.22)
LPAR1 antagonist 1: LPAR2 (cellular pActivity 5.04); LPAR3 (cellular pActivity 6.65); LPAR1 (cellular pActivity 8.5)
CHEMBL201482: LPAR2 (cellular pActivity 5.24); LPAR1 (cellular pActivity 6.16); LPAR3 (cellular pActivity 8.52)
THIOPHOSPHORIC ACID DECYL ESTER: LPAR2 (cellular pActivity 5.34); LPAR3 (cellular pActivity 7.11)
Tetradecyl Phosphonate: LPAR2 (cellular pActivity 5.36); LPAR3 (cellular pActivity 5.73)
PD187926: LPAR2 (cellular pActivity 6.14); LPAR3 (cellular pActivity 7.54)
PD188608: LPAR2 (cellular pActivity 6.17); LPAR3 (cellular pActivity 7.71)
PD188609: LPAR2 (cellular pActivity 6.32); LPAR3 (cellular pActivity 7.7)
PD187928: LPAR2 (cellular pActivity 6.4); LPAR3 (cellular pActivity 7.13); LPAR1 (cellular pActivity 5.73)
DBIBB: LPAR2 (cellular pActivity 6.96)
dodecyl-thiophosphate: LPAR2 (partial agonist; biochemical pActivity 6.0; cellular pActivity 6.0); LPAR3 (antagonist; biochemical pActivity 7.89; cellular pActivity 7.7)
CpY: LPAR3 (agonist; biochemical pActivity 7.7); LPAR2 (agonist; biochemical pActivity 8.1); LPAR1 (agonist; biochemical pActivity 7.3)
alpha-fluoromethylenephosphonate: LPAR3 (agonist; biochemical pActivity 9.3)
